# SRY-box transcription factors (SOX)

Organism: Homo sapiens
Source: HGNC gene groups

SOX genes encode a family of transcription factors that bind to the minor groove in DNA, and belong to a super-family of genes characterized by a homologous sequence called the HMG-box (for high mobility group ). This HMG box is a DNA binding domain that is highly conserved throughout eukaryotic species. Homologues have been identified in insects, nematodes, amphibians, reptiles, birds and a range of mammals. However, HMG boxes can be very diverse in nature, with only a few amino acids being conserved between species.  Sox genes are defined as containing the HMG box of a gene involved in sex determination called SRY, which resides on the Y-chromosome (Sox stands for Sry-related HMG box). There are 20 SOX genes present in humans and mice, and 8 present in Drosophila. Almost all Sox genes show at least 50% amino acid similarity with the HMG box in Sry. The family is divided into subgroups according to homology within the HMG domain and other structural motifs, as well as according to functional assays.    References: PMID:12194848.

Members (20):
- SOX13 (SRY-box transcription factor 13)
- SOX15 (SRY-box transcription factor 15)
- SOX14 (SRY-box transcription factor 14)
- SOX17 (SRY-box transcription factor 17)
- SOX3 (SRY-box transcription factor 3)
- SOX4 (SRY-box transcription factor 4)
- SOX12 (SRY-box transcription factor 12)
- SOX6 (SRY-box transcription factor 6)
- SOX1 (SRY-box transcription factor 1)
- SOX21 (SRY-box transcription factor 21)
- SOX8 (SRY-box transcription factor 8)
- SOX30 (SRY-box transcription factor 30)
- SOX10 (SRY-box transcription factor 10)
- SOX18 (SRY-box transcription factor 18)
- SOX9 (SRY-box transcription factor 9)
- SOX5 (SRY-box transcription factor 5)
- SOX2 (SRY-box transcription factor 2)
- SOX11 (SRY-box transcription factor 11)
- SRY (sex determining region Y)
- SOX7 (SRY-box transcription factor 7)

Identifier: HGNC group 757
